GO term: mitochondrial DNA repair
Species: Nakaseomyces glabratus CBS 138
Database: Gene Ontology annotations
Description: The process of restoring mitochondrial DNA after damage.
Identifier: GO:0043504
Parent terms: is a DNA repair; is a mitochondrial DNA metabolic process
Aspect: biological process
Evidence codes: IEA electronic annotation

Genes annotated directly (1):
- CAGL0L11198g: acts upstream of or within, IEA
